Organism: Mus musculus
Source: Gene Ontology annotations
Aspect: biological process
Evidence codes: IDA direct assay; IEA electronic annotation; IMP mutant phenotype

Genes annotated directly (2):
- Rspo2 (R-spondin 2): acts upstream of or within, IMP PMID:24616052
- Tnfrsf11b (tumor necrosis factor receptor superfamily, member 11b (osteoprotegerin)): acts upstream of or within, IDA PMID:14981127 | involved in, IEA

GO term: negative regulation of odontogenesis of dentin-containing tooth
Any process that stops, prevents, or reduces the frequency, rate or extent of the formation and development of teeth, the hard, bony appendages which are borne on the jaws, or on other bones in the walls of the mouth or pharynx.
Identifier: GO:0042489
Synonyms: negative regulation of odontogenesis of dentine-containing teeth
Parent terms: is a negative regulation of odontogenesis; is a regulation of odontogenesis of dentin-containing tooth
Regulates: negatively regulates odontogenesis of dentin-containing tooth
